# negative regulation of ubiquitin-dependent protein catabolic process

Organism: Sus scrofa
Source: Gene Ontology annotations
Aspect: biological process
Evidence codes: IBA biological aspect of ancestor; IEA electronic annotation

Any process that stops, prevents, or reduces the frequency, rate or extent of ubiquitin-dependent protein catabolic process.

Genes annotated directly (1):
- DMWD (DM1 locus, WD repeat containing): involved in, IBA

Genes annotated directly: involved in, IEA (9):
- TRIM39 (tripartite motif containing 39)
- KAT2B (lysine acetyltransferase 2B)
- PML (PML nuclear body scaffold)
- USP5 (ubiquitin specific peptidase 5)
- PSEN1 (presenilin 1)
- HFE (homeostatic iron regulator)
- PRMT6 (protein arginine methyltransferase 6)
- RPL23 (ribosomal protein L23)
- HIPK2 (homeodomain interacting protein kinase 2)

Further genes annotated to more specific terms (26):
BAG6 CAMLG CBX4 CCAR2 DDRGK1 EIF3H FBXO32 GIPC1 KAT2A KLHL40 MAP1A N4BP1 NOP53 OGT PHF20L1 RPL11 STK33 STYX TAF9 TLK2 UBXN1 UCHL5 USP38 USP7 USP9X
WAC

Identifier: GO:2000059
Parent terms: is a negative regulation of protein catabolic process; is a regulation of ubiquitin-dependent protein catabolic process
Regulates: negatively regulates ubiquitin-dependent protein catabolic process
Child terms with annotated genes: negative regulation of proteasomal ubiquitin-dependent protein catabolic process (29)
